glutathione import across plasma membrane
Candidozyma auris, Gene Ontology annotations

The directed movement of glutathione from outside of a cell, across the plasma membrane and into the cytosol.

Identifier: GO:0098709
Synonyms: glutathione import into cell; glutathione uptake
Parent terms: is a glutathione transmembrane transport; is a tripeptide import across plasma membrane
Aspect: biological process
Evidence codes: IEA electronic annotation

Genes annotated directly (1):
- B9J08_004066: acts upstream of or within, IEA
